Organism: Danio rerio
Source: Alliance of Genome Resources disease annotations
Evidence codes: IEA electronic annotation

Associated genes (1):
- cfap58 (cilia and flagella associated protein 58): implicated via orthology, IEA based on CFAP58 (Hsa)

Disease: spermatogenic failure 49
A spermatogenic failure characterized by multiple morphologic abnormalities of the sperm flagella resulting in markedly reduced or no progressive motility that has material basis in homozygous or compound heterozygous mutation in the CFAP58 gene on chromosome 10q25.1.
Identifier: DOID:0112271
Synonyms: CFAP58-RELATED DISORDER; SPGF49
Parent terms: is a autosomal recessive disease; is a spermatogenic failure
